Set: lipid particle
Species: Homo sapiens
Database: Harmonizome dataset COMPARTMENTS Text-mining Protein Localization Evidence Scores
Description: An intracellular non-membrane-bounded organelle comprising a matrix of coalesced lipids surrounded by a phospholipid monolayer. May include associated proteins. (Gene Ontology, GO_0005811)
Set type: cellular component
Association: protein-cellular component associations from automated text-mining of biomedical literature
Measurement: association by text-mining

Genes (336):
PLIN1, PLIN2, PLIN3, PLIN5, PNPLA2, LIPE, CIDEC, PPARG, PLIN4, LPL, INS, DGAT1, ABHD5, DGAT2, FASN, FABP4, BSCL2, SREBF1, APOB, POMC, APOE, RAB18, CIDEB, FITM2, LEP,
HSD3B1, GOT2, UCP1, FITM1, CAV1, CES1, PNLIP, MTTP, ALB, AUP1, ALPG, ALPL, APOA5, ALPP, ACP3, PPARA, SPART, LIPA, LPIN2, PNPLA3, G0S2, AGPAT2, SCARB1, CD36, LPIN1,
NCEH1, ABCA1, SCD, SOAT1, NSDHL, LDLR, SCARB2, ELOVL3, APOA1, LPA, DHRS3, TMT1A, HSD17B11, FAF2, ACACA, METRNL, ASCL3, PRDM16, ACSL3, CAT, CAV2, GIMAP2, LTF, CFD, BTN1A1,
GPAT4, GPAT3, CEL, ATG2B, RETN, CSN1S1, APOC2, BGLAP, CES3, FAAH2, ACOT2, PNPLA1, CLEC3B, APOC3, KRAS, CLPS, SQLE, CSN2, RUNX2, CARS1, APOA4, AQP7, ACSL1, LYPD2, HMGCR,
OSBPL2, SREBF2, CD34, LMLN, THY1, METRN, GOT1, CD44, PLA2G1B, HSD17B1P1, AKT1, PNLIPRP1, ARFRP1, ACADVL, SOD2, CCR3, ALOX5, WWP1, CEBPD, UCP2, FABP12, FABP3, VAMP4, AWAT1, GPIHBP1,
CIDEA, ABCG1, SCP2, AADAC, LPIN3, HM13, RAB40C, STAR, UBAC2, CTSC, FANK1, CXCL6, PNPLA5, CRTC2, BTN3A1, DLK1, PTGS2, SNAP23, PLA2G4A, CPT2, LRAT, OSM, ARF1, FOXO1, CD68,
FDFT1, APOA2, BORA, MCAM, RBP1, BTN2A1, TRIM38, TLR2, TRIM56, VCAM1, ADD1, SLC27A1, PLA2G12B, FABP5, ACAT1, INSIG1, REEP1, LOX, STARD4, ATG2A, OLR1, MTOR, LYZ, CCL2, STX5,
ACOX1, LALBA, AEBP1, IRF6, TF, CTDSP1, CCNF, DECR1, TP63, SLC2A1, FAR2, SH3GLB2, CAV3, GPR84, GIMAP7, RBP5, MAP3K2, LGALS12, PRL, ESR1, IRS1, SNCAIP, MC5R, TPD52L2, ALPI,
IGF1, OSBP, UBE2G2, CASP3, NSL1, LTB4R, CYP2E1, GNRH1, PPP1R3B, PATL1, LTC4S, TLR4, LARP1, ACACB, ARL1, MIR26B, ATG7, RBP4, LYPLA1, PLAAT3, DDX6, HSD17B6, CXCL3, DDHD2, SNX3,
PTGFRN, CLC, PPARGC1A, PROM1, RDH10, FTH1, ERBB2, GPAM, FN1, FNTA, KRT18, ENO2, MRI1, GBF1, MGAT3, CYP2S1, LPCAT2, TMEFF2, TLR6, LYRM1, PON1, AR, BMP2, TNF, FAR1,
APOBR, PHB1, IL6, ADGRL1, MFGE8, ACAN, F8, CBY1, ANXA5, NAALAD2, OSBPL9, G6PD, INSR, PTH, ITCH, NT5E, HMGA2, EHD2, MGLL, CERK, ADIG, TMEM53, EPAS1, THRAP3, CYP51A1,
LSS, IFITM2, RGR, CH25H, TIMM17A, STC1, GJA1, HMGCS2, MACC1, HBA1, EDA, NANOG, HMGA1, CPT1A, WNT10B, TP53, HBA2, TBC1D20, RAB32, ATG5, FTL, GFPT1, ARV1, ICAM1, CCND1,
NR1H3, SLC25A29, ISG20, RGN, BTNL2, MAT1A, GJB6, HSD11B1, ACSBG1, AANAT, HELT, PTGDS, FGF10, BECN1, SOD1, MAPK1, ZNF347, DAZAP1, STARD6, MYF5, PHB2, EXO1, ACP2, PRDX6, NME3,
NME4, ELOVL5, GH1, TPI1, LATS1, PC, FANCD2, NME2, SDF4, G6PC1, PPIG
